Perivascular-like cell, Breast, Breast Cancer
Homo sapiens, CellMarker 2.0

Papers: A single-cell and spatially resolved atlas of human breast cancers. Nature genetics 2021 (PMID 34493872)
Tissue: Breast
Condition: Breast Cancer

Marker genes (3):
- ACTA2 (actin alpha 2, smooth muscle): experiment (PMID 34493872)
- MCAM (melanoma cell adhesion molecule): reported as CD146; experiment (PMID 34493872)
- PDGFRB (platelet derived growth factor receptor beta): experiment (PMID 34493872)
